# mRNA processing

Organism: Dictyostelium discoideum
Source: Gene Ontology annotations
Aspect: biological process
Evidence codes: IBA biological aspect of ancestor; IEA electronic annotation; ISS sequence or structural similarity

Any process involved in the conversion of a primary mRNA transcript into one or more mature mRNA(s) prior to translation into polypeptide.

Genes annotated directly (6):
- DDB_G0269370 (NUDIX hydrolase family protein): acts upstream of or within, ISS | involved in, IBA
- DDB_G0279593 (D111/G-patch domain-containing protein): involved in, ISS
- DDB_G0292108 (hypothetical protein): involved in, IBA
- DDB_G0293882 (hypothetical protein): involved in, IBA
- ddx42 (DEAD/DEAH box helicase): involved in, IBA
- prpf8 (Mov34/MPN/PAD-1 domain-containing protein): acts upstream of or within, ISS

Genes annotated directly: involved in, IEA (29):
- lsm2 (LSM domain-containing protein)
- DDB_G0275365 (hypothetical protein)
- srrm1 (serine/arginine repetitive matrix-like protein)
- irlB-1 (IRE family protein kinase)
- irlD (IRE family protein kinase)
- u2af2 (RNA recognition motif-containing protein RRM)
- DDB_G0279003 (hypothetical protein)
- thoc7 (hypothetical protein)
- irlF-1 (IRE family protein kinase)
- DDB_G0281687 (RNA recognition motif-containing protein RRM)
- irlB-2 (IRE family protein kinase)
- usp39 (SAP DNA-binding domain-containing protein)
- irlC (IRE family protein kinase)
- spf27 (spliceosome-associated protein)
- DDB_G0281261 (hypothetical protein)
- DDB_G0278105 (RNA recognition motif-containing protein RRM)
- DDB_G0292234 (hypothetical protein)
- irlF-2 (IRE family protein kinase)
- ireA (IRE family protein kinase)
- thoc2 (hypothetical protein)
- syf2 (hypothetical protein)
- DDB_G0269926 (RNA-binding region RNP-1 domain-containing protein)
- irlA (IRE family protein kinase)
- DDB_G0293252 (hypothetical protein)
- xrn2 (5'-3' exoribonuclease)
- irlE (IRE family protein kinase)
- DDB_G0281181 (hypothetical protein)
- DDB_G0280259 (hypothetical protein)
- DDB_G0272871 (hypothetical protein)

Further genes annotated to more specific terms (141):
- prpf6 (PRP1 splicing factor domain-containing protein)
- DDB_G0277383 (hypothetical protein)
- ddx20 (DEAD/DEAH box helicase)
- DDB_G0289933 (hypothetical protein)
- helB1 (DEAD/DEAH box helicase)
- plrg1 (WD40 repeat-containing protein)
- snrpD2 (LSM domain-containing protein)
- ncbp2 (RNA recognition motif-containing protein RRM)
- bud13 (hypothetical protein)
- stip-2 (D111/G-patch domain-containing protein)
- prp19 (WD40 repeat-containing protein)
- DDB_G0289461 (endonuclease/exonuclease/phosphatase domain-containing protein)
- DDB_G0275859 (leucine-rich repeat-containing protein)
- snrpD3 (LSM domain-containing protein)
- cdc5l (myb domain-containing protein)
- prpf4B (DYRK family protein kinase)
- DDB_G0286361 (hypothetical protein)
- bud31 (hypothetical protein)
- DDB_G0278233 (hypothetical protein)
- ctnnbl1 (armadillo-like helical domain-containing protein)
- snwA (SKIP/SNW domain-containing protein)
- DDB_G0294559 (RNA recognition motif-containing protein RRM)
- DDB_G0290307 (ELAVL1-like protein)
- snrpA1 (U2 small nuclear ribonucleoprotein A')
- snrpb (LSM domain-containing protein)
- ascc3l (DEAD/DEAH box helicase)
- uap56 (ATP-dependent RNA helicase)
- lsm6 (LSM domain-containing protein)
- sf3a1 (SWAP/Surp domain-containing protein)
- sf1 (CCHC-type zinc finger-containing protein)
- DDB_G0293190 (hypothetical protein)
- snrpD1 (LSM domain-containing protein)
- DDB_G0269006 (C2H2-type zinc finger-containing protein)
- DDB_G0281599 (coiled-coil domain-containing protein 130)
- ubl5 (ubiquitin-like protein 5)
- snrp70 (U1 small nuclear ribonucleoprotein 70 kDa protein)
- mfap1 (microfibrillar-associated protein 1-like protein)
- DDB_G0289453 (LSM domain-containing protein)
- DDB_G0274367 (cwfJ family protein)
- helD (DEAD/DEAH box helicase)
- DDB_G0269460 (hypothetical protein)
- helB2 (DEAD/DEAH box helicase)
- DDB_G0280363 (hypothetical protein)
- snrpF (LSM domain-containing protein)
- eftud2 (U5 small nuclear ribonucleoprotein subunit)
- DDB_G0284587 (hypothetical protein)
- dhx8 (DEAD/DEAH box helicase)
- tifA (DEAD/DEAH box helicase domain-containing protein)
- DDB_G0281621 (SART-1 family protein)
- nhp2l1 (U4/U6 small nuclear ribonucleoprotein)
- cwc2 (pre-mRNA-splicing factor cwc2)
- DDB_G0280121 (C2H2-type zinc finger-containing protein)
- cypE (cyclophilin-type peptidylprolyl cis-trans isomerase)
- DDB_G0283901 (hypothetical protein)
- cpsf3 (DNA repair metallo-beta-lactamase domain-containing protein)
- DDB_G0279317 (hypothetical protein)
- morg1 (WD40 repeat-containing protein)
- prpf4 (U4/U6 small nuclear ribonucleoprotein)
- lsm4 (LSM domain-containing protein)
- gemin2 (component of gems 2)
- DDB_G0268502 (hypothetical protein)
- DDB_G0291015 (LSM domain-containing protein)
- capB (hypothetical protein)
- gemin5 (component of gems 5)
- prpf38b (pre-mRNA processing factor 38)
- u2af1 (CCHC-type zinc finger-containing protein)
- cpsf2 (DNA repair metallo-beta-lactamase domain-containing protein)
- DDB_G0270734 (hypothetical protein)
- rnf113 (CCCH-type zinc finger-containing protein)
- lsm3 (LSM domain-containing protein)
- phf5a (PHD finger-like domain-containing protein 5A)
- DDB_G0268774 (hypothetical protein)
- ncbp1 (initiation factor eIF-4 gamma middle domain-containing protein)
- prpf39 (pre-mRNA processing factor 39)
- cwc15-2 (hypothetical protein)
- sf3b5 (splicing factor 3B subunit 10 family protein)
- prpf3 (U4/U6 small nuclear ribonucleoprotein)
- stip-1 (D111/G-patch domain-containing protein)
- slu7 (hypothetical protein)
- cpsf4 (CCCH-type zinc finger-containing protein)
- DDB_G0267796 (initiation factor eIF-4 gamma middle domain-containing protein)
- isy1 (ISY1-like protein)
- DDB_G0289199 (hypothetical protein)
- DDB_G0270344 (hypothetical protein)
- sf3a2 (U1-type zinc finger-containing protein)
- DDB_G0283361 (hypothetical protein)
- DDB_G0278479 (hypothetical protein)
- slbp (histone RNA hairpin-binding protein)
- DDB_G0293596 (hypothetical protein)
- ddx17 (DEAD/DEAH box helicase)
- ddx41 (DEAD box protein abstrakt)
- prpf31 (pre-mRNA processing factor 31)
- sf3b1 (HEAT repeat-containing protein)
- prp40 (FF domain-containing protein)
- txnl4a (DIM1-like protein)
- xab2 (TPR-like helical domain-containing protein)
- cstf3 (cleavage stimulation factor subunit 3)
- DDB_G0275203 (hypothetical protein)
- cdc40 (WD40 repeat-containing protein)
- DG1074 (RNA recognition motif-containing protein RRM)
- snrpB2 (U2 small nuclear ribonucleoprotein B)
- DDB_G0290877 (hypothetical protein)
- strap (WD40 repeat-containing protein)
- snrpE (small nuclear ribonucleoprotein E)
- sf3a3 (C2H2-type zinc finger-containing protein)
- prpf38a (pre-mRNA processing factor 38)
- DDB_G0276855 (hypothetical protein)
- DDB_G0289053 (RNA recognition motif-containing protein RRM)
- DDB_G0270450 (RNA recognition motif-containing protein RRM)
- smu1 (WD40 repeat-containing protein)
- tra2 (RNA recognition motif-containing protein RRM)
- pabpn1 (polyadenylate-binding protein 2)
- DDB_G0272070 (hypothetical protein)
- DDB_G0288673 (hypothetical protein)
- snrpG (LSM domain-containing protein)
- lsm5 (LSM domain-containing protein)
- DDB_G0284021 (hypothetical protein)
- lsm8 (LSM domain-containing protein)
- sky1 (SRPK family protein kinase)
- prp18 (hypothetical protein)
- clp1 (pre-mRNA cleavage complex subunit)
- DDB_G0278819 (HAT repeat-containing protein)
- sf3b4 (RNA recognition motif-containing protein RRM)
- DDB_G0290989 (hypothetical protein)
- DDB_G0289547 (RNA recognition motif-containing protein RRM)
- DDB_G0288089 (GC-rich sequence DNA-binding factor-like protein)
- nola2 (H/ACA RNP complex subunit 2)
- sf3b3 (CPSF domain-containing protein)
- DDB_G0293064 (hypothetical protein)
- ccdc94 (hypothetical protein)
- DDB_G0285233 (cwfJ family protein)
- crop (Luc7 family protein)
- snrpC (C2H2-type zinc finger-containing protein)
- DDB_G0269300 (hypothetical protein)
- lsm7 (LSM domain-containing protein)
- pcf11 (ENTH domain-containing protein)
- sf3b2 (PSP proline-rich domain-containing protein)
- cstf1 (WD40 repeat-containing protein)
- aqr (hypothetical protein)
- cwc15-1 (hypothetical protein)
- DDB_G0295793 (WD40 repeat-containing protein)

Identifier: GO:0006397
Parent terms: is a RNA processing; is a mRNA metabolic process
Child terms with annotated genes: mRNA splicing, via spliceosome (129); 7-methylguanosine mRNA capping (4); mRNA 3'-end processing (18); mitochondrial mRNA processing (1)
